# GO0007051 spindle organization

Organism: Homo sapiens
Source: miEAA, miRWalk GO mature

microRNAs (42):
- hsa-let-7b-5p
- hsa-miR-103a-3p
- hsa-miR-10a-5p
- hsa-miR-1226-3p
- hsa-miR-124-3p
- hsa-miR-128-3p
- hsa-miR-1296-5p
- hsa-miR-130b-3p
- hsa-miR-140-3p
- hsa-miR-149-5p
- hsa-miR-155-5p
- hsa-miR-15b-5p
- hsa-miR-16-5p
- hsa-miR-17-5p
- hsa-miR-186-5p
- hsa-miR-18a-5p
- hsa-miR-192-5p
- hsa-miR-193a-3p
- hsa-miR-193b-3p
- hsa-miR-196a-5p
- hsa-miR-20a-5p
- hsa-miR-21-5p
- hsa-miR-215-5p
- hsa-miR-22-3p
- hsa-miR-221-3p
- hsa-miR-222-3p
- hsa-miR-24-3p
- hsa-miR-26b-5p
- hsa-miR-30a-5p
- hsa-miR-30b-5p
- hsa-miR-30e-5p
- hsa-miR-340-5p
- hsa-miR-34a-5p
- hsa-miR-376a-3p
- hsa-miR-376a-5p
- hsa-miR-484
- hsa-miR-615-3p
- hsa-miR-671-5p
- hsa-miR-769-5p
- hsa-miR-877-3p
- hsa-miR-92a-1-5p
- hsa-miR-92a-3p
